Organism: Sus scrofa
Source: Gene Ontology annotations
Aspect: biological process
Evidence codes: IEA electronic annotation

Genes annotated directly (1):
- WNT6 (Wnt family member 6): involved in, IEA

Further genes annotated to more specific terms (4):
AMTN, CFTR, ENAM, ODAPH

GO term: positive regulation of tooth mineralization
Any process that activates or increases the frequency, rate or extent of tooth mineralization, the deposition of calcium salts in tooth structures.
Identifier: GO:0070172
Parent terms: is a positive regulation of biomineral tissue development; is a regulation of tooth mineralization
Regulates: positively regulates tooth mineralization
Child terms with annotated genes: positive regulation of enamel mineralization (4)
